# Coq3

Organism: Mus musculus
Source: miEAA, miRTarBase mature

microRNAs (4):
- mmu-miR-1195
- mmu-miR-3089-5p
- mmu-miR-338-3p
- mmu-miR-615-5p
